Crigler-Najjar syndrome
Homo sapiens, DISEASES (Jensen lab), knowledge channel; confidence from 1 to 5

A bilirubin metabolic disorder that involves a build up of bilirubin as bilirubin is not being broken down as a result of a lack or deficiency of the enzyme uridine diphosphate glycosyltransferase (UGT).

Identifier: DOID:3803
Synonyms: bilirubin UDP glucuronyl transferase deficiency; Crigler Najar Syndrome; Crigler-Najjar syndrome, type I; Familial Nonhemolytic Unconjugated Hyperbilirubinemia; Hereditary Unconjugated Hyperbilirubinemia
Parent terms: is a syndrome; is a bilirubin metabolic disorder; is a Hereditary Hyperbilirubinemia

Genes annotated directly (1):
- UGT1A1 (UDP glucuronosyltransferase family 1 member A1): confidence 5, MedlinePlus
